# HSD11B1L

Organism: Homo sapiens
Source: miEAA, miRTarBase mature

microRNAs (37):
hsa-miR-6885-5p, hsa-miR-6888-5p, hsa-miR-615-5p, hsa-miR-6749-3p, hsa-miR-4534, hsa-miR-4259, hsa-miR-4326, hsa-miR-6792-3p, hsa-miR-1914-3p, hsa-miR-185-5p, hsa-miR-6738-5p, hsa-miR-23a-5p, hsa-miR-6808-5p, hsa-miR-7109-5p, hsa-miR-1275, hsa-miR-328-5p, hsa-miR-4691-5p, hsa-miR-6795-5p, hsa-miR-4306, hsa-miR-4644, hsa-miR-940, hsa-miR-4514, hsa-miR-525-3p, hsa-miR-6893-5p, hsa-miR-6887-5p,
hsa-miR-5192, hsa-miR-6803-5p, hsa-miR-571, hsa-miR-4665-5p, hsa-miR-4722-5p, hsa-miR-5194, hsa-miR-4692, hsa-miR-524-3p, hsa-miR-8082, hsa-miR-23b-5p, hsa-miR-4768-3p, hsa-miR-6751-5p
